Organism: Homo sapiens
Source: Enrichr library TRRUST Transcription Factors 2019
Set type: curated targets of a transcription factor
Resource: https://www.grnpedia.org/trrust/

Genes (9):
CDK1 CDKN1A CDKN2B HMOX1 KRT14 MET MYC TGFB1 TGFBR1

Gene list: SMAD7 human
